protein sumoylation
Drosophila melanogaster, Gene Ontology annotations

The process in which a SUMO protein (small ubiquitin-related modifier) is conjugated to a target protein via an isopeptide bond between the carboxy-terminus of SUMO with an epsilon-amino group of a lysine residue of the target protein.

Identifier: GO:0016925
Synonyms: protein sumolation; small ubiquitin-related protein 1 conjugation; SUMO-protein conjugation; sumoylation
Parent terms: is a peptidyl-lysine modification; is a protein modification by small protein conjugation
Aspect: biological process
Evidence codes: IBA biological aspect of ancestor; IDA direct assay; IEA electronic annotation; IMP mutant phenotype; ISS sequence or structural similarity

Genes annotated directly (7):
- Aos1 (Activator of SUMO 1): involved in, IMP PMID:22745316; IDA PMID:27746045; IDA PMID:35173350; IBA
- sr (stripe): involved in, ISS
- Uba2 (Ubiquitin-like activating enzyme 2): involved in, IMP PMID:22745316; IDA PMID:35173350; IEA; IBA
- lwr (lesswright): involved in, IDA PMID:11756545; IMP PMID:18794353; IDA PMID:21278366; IDA PMID:27746045; 4 more
- Sumo (Small ubiquitin like modifier): involved in, IDA PMID:11756545; IDA PMID:11884525; IDA PMID:35173350; IBA
- Su(var)2-10 (Suppressor of variegation 2-10): involved in, IDA PMID:27746045; IMP PMID:34370736; ISS; IBA; 1 more
- tna (tonalli): involved in, IBA

Genes annotated directly: involved in, IBA; IEA (4):
- qjt (quijote)
- CG42299 (uncharacterized protein)
- CG42300 (uncharacterized protein)
- cerv (cervantes)
